GO term: tRNA re-export from nucleus
Species: Xenopus laevis
Database: Gene Ontology annotations
Description: The directed movement from the nucleus to the cytoplasm of a tRNA that was previously exported to the cytoplasm and then imported back into the nucleus. The processes of primary tRNA export and secondary export (re-export) can be distinguished because in organisms in which tRNA splicing occurs in the cytoplasm, the export of a mature tRNA must occur by re-export.
Identifier: GO:0071528
Synonyms: tRNA reexport from nucleus
Parent terms: is a tRNA export from nucleus
Aspect: biological process
Evidence codes: IEA electronic annotation

Genes annotated directly (1):
- xpot.S (exportin, tRNA S homeolog): acts upstream of or within, IEA
